Set: absent corpus luteum
Species: Mus musculus (genes given as human orthologs)
Database: Harmonizome dataset MPO Gene-Phenotype Associations
Description: absence of the yellow endocrine body formed in the ovary after follicle rupture (Mammalian Phenotype Ontology, MP_0001134)
Link: http://www.informatics.jax.org/searches/Phat.cgi?id=MP:0001134
Set type: phenotype
Association: gene-phenotype associations from phenotyping studies of knockout mice
Measurement: association by various assays depending on phenotype

Genes (49):
ACVR2A ADRM1 AFP APC ARID5B CACNA2D2 CACNB4 CAMK4 CDK2 CDKN1B CEBPB CRTC1 CYP11B2 CYP19A1 CYP27B1 DDR2 EGR1 ESR1 EWSR1 FANCC FSHB FSHR FZD4 GDF9 GGT1
GJA1 GNRHR HSF2 IRS2 KISS1 KISS1R LATS1 LEP LHB LHCGR NHLH2 NPC1 NPR2 PCYT1B PGR PROKR2 PROP1 PTGS2 RAD51C SGPL1 SIRT1 SLX4 STAR VGF
